Gene list: regulation of attachment of spindle microtubules to kinetochore
Species: Homo sapiens
Database: Harmonizome dataset GO Biological Process Annotations
Description: Any process that modulates the frequency, rate or extent of the attachment of spindle microtubules to the kinetochore. (Gene Ontology, GO_0051988)
Link: http://amigo.geneontology.org/amigo/term/GO:0051988
Set type: biological process
Association: gene-biological process associations from curated gene annotations
Measurement: association by literature curation

Genes (11):
- APC (APC regulator of Wnt signaling pathway)
- BECN1 (beclin 1)
- CCNB1 (cyclin B1)
- CDC42 (cell division cycle 42)
- ECT2 (epithelial cell transforming 2)
- KNSTRN (kinetochore localized astrin (SPAG5) binding protein)
- NEK2 (NIMA related kinase 2)
- RACGAP1 (Rac GTPase activating protein 1)
- RCC2 (regulator of chromosome condensation 2)
- SIRT2 (sirtuin 2)
- SPAG5 (sperm associated antigen 5)
